PPP1R36 (Homo sapiens): relations recorded in MSigDB transcription factor motif sets

PPP1R36 has its expression controlled by POU2F1; SP1.